GO term: signaling adaptor activity
Species: Candidozyma auris
Database: Gene Ontology annotations
Description: The binding activity of a molecule that brings together two or more molecules in a signaling pathway, permitting those molecules to function in a coordinated way. Adaptor molecules themselves do not have catalytic activity.
Identifier: GO:0035591
Synonyms: signaling protein recruiting activity; signalling adaptor activity
Parent terms: is a protein-macromolecule adaptor activity
Aspect: molecular function
Evidence codes: IEA electronic annotation

Genes annotated directly: enables, IEA (6):
- B9J08_000412
- B9J08_004955
- B9J08_003922
- RHO1 (Rho family GTPase RHO1)
- B9J08_004578
- B9J08_004246
